L-dopa degradation
Homo sapiens, HumanCyc, ConsensusPathDB

Genes (1):
- COMT (catechol-O-methyltransferase)
